phthalic anhydride
Homo sapiens, Harmonizome dataset CTD Gene-Chemical Interactions

The cyclic dicarboxylic anhydride that is the anhydride of phthalic acid. (Chemical Entities of Biological Interest Ontology, CHEBI_36605)

Link: http://ctdbase.org/detail.go?type=chem&acc=C043103
Set type: chemical
Association: gene-chemical associations by manual literature curation
Measurement: association by literature curation

Genes (13):
TNF, IL2, IL18, CCL4, IFNG, IL6, IL13, CCL11, IL5, IL10, CCL2, IL1A, IL4
